Organism: Macaca mulatta
Source: Gene Ontology annotations
Aspect: cellular component
Evidence codes: IEA electronic annotation

Genes annotated directly (2):
- RAB21 (RAB21, member RAS oncogene family): located in, IEA
- SNX5 (sorting nexin 5): located in, IEA

GO term: cytoplasmic side of early endosome membrane
The leaflet of the early endosome membrane that faces the cytoplasm, including any protein embedded in, attached to, or peripherally associated with it.
Identifier: GO:0098559
Synonyms: external leaflet of early endosome membrane; external side of early endosome membrane
Parent terms: is a cytoplasmic side of endosome membrane; part of early endosome membrane
